Organism: Homo sapiens
Source: Harmonizome dataset GO Molecular Function Annotations 2023
Set type: molecular function
Association: gene-molecular function associations from curated gene annotations
Measurement: association by literature curation

Genes (10):
- BLM (BLM RecQ like helicase)
- MSH2 (mutS homolog 2)
- MSH3 (mutS homolog 3)
- MSH6 (mutS homolog 6)
- MUTYH (mutY DNA glycosylase)
- OGG1 (8-oxoguanine DNA glycosylase)
- POT1 (protection of telomeres 1)
- RECQL4 (RecQ like helicase 4)
- RPS3 (ribosomal protein S3)
- WRN (WRN RecQ like helicase)

Gene set: oxidized purine DNA binding
Interacting selectively and non-covalently with oxidized purine residues in DNA. (Gene Ontology, GO_0032357)
Link: http://amigo.geneontology.org/amigo/term/GO:0032357
